Organism: Pseudomonas aeruginosa PAO1
Source: Gene Ontology annotations
Aspect: molecular function
Evidence codes: IBA biological aspect of ancestor

Genes annotated directly (2):
- PA2103 (molybdopterin biosynthesis protein MoeB): enables, IBA
- moeB (molybdopterin biosynthesis protein MoeB): enables, IBA

Further genes annotated to more specific terms (1):
- PA2336 (hypothetical protein)

GO term: sulfotransferase activity
Catalysis of the transfer of a sulfate group from 3'-phosphoadenosine 5'-phosphosulfate to the hydroxyl group of an acceptor, producing the sulfated derivative and 3'-phosphoadenosine 5'-phosphate.
Identifier: GO:0008146
Synonyms: sulphotransferase activity
Parent terms: is a transferase activity, transferring sulphur-containing groups
Child terms with annotated genes: aryl sulfotransferase activity (1)
